Organism: Mus musculus
Source: Gene Ontology annotations
Aspect: cellular component
Evidence codes: EXP inferred from experiment; IBA biological aspect of ancestor; IDA direct assay; IEA electronic annotation; IGI genetic interaction; IMP mutant phenotype; IPI physical interaction; ISO sequence orthology; ISS sequence or structural similarity; TAS traceable author statement

Genes annotated directly (60):
- Rab40b (Rab40B, member RAS oncogene family): colocalizes with, ISO
- Rsad2 (radical S-adenosyl methionine domain containing 2): located in, IDA PMID:19920176; IDA PMID:21435586; IEA; ISO
- Aifm2 (apoptosis-inducing factor, mitochondrion-associated 2): is active in, ISO | located in, ISS; IEA; ISO
- Zfyve1 (zinc finger, FYVE domain containing 1): is active in, IBA | located in, IDA PMID:31293035; ISS; IEA; ISO
- Plin3 (perilipin 3): is active in, IBA | located in, TAS; ISS; IEA; ISO | part of, ISS
- Aqp7 (aquaporin 7): colocalizes with, IDA PMID:25643985 | located in, IEA
- Pnpla2 (patatin-like phospholipase domain containing 2): is active in, IDA PMID:15550674; IBA; ISO | located in, IDA PMID:15550674; EXP PMID:16705060; IDA PMID:21148142; TAS; 2 more
- Mgll (monoglyceride lipase): is active in, IMP PMID:28119423 | located in, TAS
- Traf6 (TNF receptor-associated factor 6): located in, IDA PMID:21435586; IEA
- Sigmar1 (sigma non-opioid intracellular receptor 1): located in, EXP PMID:12730355; IEA; ISO
- Ces1d (carboxylesterase 1D): is active in, IBA | located in, IDA PMID:15220344; IDA PMID:16804080; IDA PMID:30862682; IEA; 1 more
- Aldh3b2 (aldehyde dehydrogenase 3 family, member B2): located in, IDA PMID:25286108; IEA
- Plin1 (perilipin 1): is active in, IDA PMID:15292255; IDA PMID:17189257; IDA PMID:30862682; IPI with Lipe PMID:38167864; 2 more | located in, IDA (part of Leydig cell) PMID:16571721; IDA (part of heart) PMID:16571721; EXP PMID:23481402; IDA (part of brown fat) PMID:30862682; 3 more
- Tmem135 (transmembrane protein 135): located in, IDA PMID:21151927; ISO PMID:21151927
- Tmt1b (thiol methyltransferase 1B): located in, ISS; IEA
- Prkaca (protein kinase, cAMP dependent, catalytic, alpha): is active in, IDA PMID:16595669; IDA PMID:19850935
- Ces1g (carboxylesterase 1G): is active in, IBA | located in, ISS; IEA; ISO
- Igtp (interferon gamma induced GTPase): located in, EXP PMID:23785284; IEA
- Pnpla5 (patatin-like phospholipase domain containing 5): is active in, IBA | located in, ISS
- Pnpla3 (patatin-like phospholipase domain containing 3): is active in, IBA | located in, IDA PMID:22560221; IEA; ISO
- Irgm1 (immunity-related GTPase family M member 1): located in, EXP PMID:23785284; IEA
- Spart (spartin): located in, IDA PMID:21707618; ISS; IEA; ISO
- Rbp1 (retinol binding protein 1, cellular): located in, IDA PMID:15632377; IEA; ISO
- Adig (adipogenin): is active in, IBA | located in, IDA PMID:26427354
- Katna1 (katanin p60 (ATPase-containing) subunit A1): located in, IDA PMID:10445032
- Smpd1 (sphingomyelin phosphodiesterase 1, acid lysosomal): located in, IEA
- Plin5 (perilipin 5): colocalizes with, IDA PMID:17130488 | is active in, IBA | located in, IDA (part of Leydig cell) PMID:16571721; IDA (part of heart) PMID:16571721; EXP PMID:17234449; EXP PMID:19717842; 4 more | part of, IDA PMID:22675471
- Cidec (cell death-inducing DFFA-like effector c): is active in, IDA PMID:22144693; IDA PMID:23481402; IDA PMID:26733203; IDA PMID:30361435; 4 more | located in, EXP PMID:18334488; EXP PMID:18654663; EXP PMID:20089860; IEA; 1 more
- Irgc (immunity related GTPase cinema): located in, IDA PMID:37195149; IEA; ISO
- Vcp (valosin containing protein): located in, ISO; IEA
- Abhd5 (abhydrolase domain containing 5): is active in, IDA PMID:15292255; IDA PMID:18606822; IDA PMID:25421061; IBA | located in, IDA PMID:18606822; IDA PMID:21148142; TAS; IEA; 1 more
- Irak1 (interleukin-1 receptor-associated kinase 1): located in, IDA PMID:21435586; IEA
- Cidea (cell death-inducing DNA fragmentation factor, alpha subunit-like effector A): colocalizes with, IDA (part of brown adipocyte) PMID:18509062; IEA; ISO | is active in, IDA PMID:20810722; IDA PMID:22144693; IDA PMID:26609809; IDA PMID:26733203; 2 more | located in, IEA
- Cideb (cell death-inducing DNA fragmentation factor, alpha subunit-like effector B): is active in, IDA PMID:19187774; IDA PMID:26733203; IBA; IEA; 1 more | located in, IEA
- Faf2 (Fas associated factor family member 2): located in, ISO; ISS; IEA
- Ces1f (carboxylesterase 1F): is active in, IBA | located in, IDA PMID:16804080; IEA; ISO
- Chka (choline kinase alpha): is active in, ISO | located in, ISS; IEA; ISO | part of, ISS
- Repin1 (replication initiator 1): located in, IDA PMID:20727851
- Ldah: is active in, IBA | located in, EXP PMID:23525007; IDA PMID:24357060; EXP PMID:28578400; IEA; 2 more
- Taok3 (TAO kinase 3): located in, IDA PMID:34634521; IEA; ISO
- Nsdhl (NAD(P) dependent steroid dehydrogenase-like): located in, IDA PMID:14506130; IEA; ISO
- Dhrsx (dehydrogenase/reductase X linked): is active in, ISS; ISO | located in, ISS; IEA
- Hsd17b13 (hydroxysteroid (17-beta) dehydrogenase 13): is active in, IBA | located in, IDA PMID:18359291; ISO; ISS; IEA
- Prpf19 (pre-mRNA processing factor 19): located in, EXP PMID:17118936; IDA PMID:17118936; IEA
- Plin4 (perilipin 4): located in, EXP PMID:12840023; EXP PMID:15731108; TAS; IEA; 1 more
- Rab7 (RAB7, member RAS oncogene family): located in, IDA PMID:23708524; IEA
- Plin2 (perilipin 2): is active in, IBA | located in, IDA PMID:12562852; IDA (part of Leydig cell) PMID:16571721; IDA (part of heart) PMID:16571721; EXP PMID:9392423; 3 more
- Lipe (lipase E, hormone sensitive type): is active in, IDA PMID:16188906; IPI with Plin1 PMID:38167864 | located in, IDA PMID:15878856; IDA PMID:16804080; IDA (part of brown fat) PMID:30862682; TAS; 2 more
- Osbpl2 (oxysterol binding protein-like 2): colocalizes with, ISS; IEA; ISO | located in, ISS; IEA
- Pnpla7 (patatin-like phospholipase domain containing 7): located in, IDA PMID:18086666; IDA PMID:28887301; IEA
- Apol6 (apolipoprotein L 6): is active in, IDA PMID:38167864
- Dgat2 (diacylglycerol O-acyltransferase 2): colocalizes with, IDA PMID:19049983; IDA PMID:21680734 | located in, ISS; IEA; ISO
- Rab40c (Rab40C, member RAS oncogene family): colocalizes with, IEA; ISO
- Fabp4 (fatty acid binding protein 4, adipocyte): is active in, IDA PMID:38216738; IGI with Lipe PMID:38216738
- Atg2a (autophagy related 2A): located in, ISS; IEA
- Ppp1ca (protein phosphatase 1 catalytic subunit alpha): is active in, ISO PMID:9755872
- Clstn3 (calsyntenin 3): located in, EXP PMID:36477540; IEA | is active in, IDA PMID:36477540
- Ehd1 (EH-domain containing 1): located in, IDA PMID:17451652
- Hsd17b11 (hydroxysteroid (17-beta) dehydrogenase 11): is active in, IBA | located in, EXP PMID:18359291; IEA; ISO
- Stard13: located in, IEA

Genes annotated directly: located in, ISO (16):
Cldn11, Gapdhrt, Cav1, Cav2, Tmt1a, Hspa4, Akap1, Bcap31, Gapdhrt2, Eda, Tsc1, Gapdh, Gimap7, Fig4, Tmt1a3, Ctdnep1

Genes annotated directly: located in, ISS; IEA; ISO (21):
- Alox15 (arachidonate 15-lipoxygenase)
- Atg2b (autophagy related 2B)
- Spast (spastin)
- Ldaf1
- Vps13a (vacuolar protein sorting 13A)
- Zw10 (zw10 kinetochore protein)
- Lpcat1 (lysophosphatidylcholine acyltransferase 1)
- Rnf213 (ring finger protein 213)
- Vps13c (vacuolar protein sorting 13C)
- Ube2g2 (ubiquitin-conjugating enzyme E2G 2)
- Aup1 (ancient ubiquitous protein 1)
- BC031181 (cDNA sequence BC031181)
- Pla2g4c (phospholipase A2, group IVC (cytosolic, calcium-independent))
- 1600014C10Rik (RIKEN cDNA 1600014C10 gene)
- Gbf1 (golgi-specific brefeldin A-resistance factor 1)
- Lpcat2 (lysophosphatidylcholine acyltransferase 2)
- Pisd (phosphatidylserine decarboxylase)
- Apob (apolipoprotein B)
- Rab18 (RAB18, member RAS oncogene family)
- Pitpnm1 (phosphatidylinositol transfer protein, membrane-associated 1)
- Bscl2

Genes annotated directly: located in, IEA; ISO (9):
Anxa2, Ckap4, Cyb5r3, Hilpda, Hsd3b7, Lmln, Rab5c, Rap1b, Set

Genes annotated directly: is active in, IBA (5):
- Sdr16c5 (short chain dehydrogenase/reductase family 16C, member 5)
- Dhrs3 (dehydrogenase/reductase 3)
- Pnpla1 (patatin-like phospholipase domain containing 1)
- Abhd4 (abhydrolase domain containing 4)
- Sdr16c6 (short chain dehydrogenase/reductase family 16C, member 6)

Genes annotated directly: is active in, IBA | located in, IEA; ISO (5):
- Sccpdh (saccharopine dehydrogenase (putative))
- Rdh10 (retinol dehydrogenase 10 (all-trans))
- Acsl4 (acyl-CoA synthetase long-chain family member 4)
- Lss (lanosterol synthase)
- Acsl3 (acyl-CoA synthetase long-chain family member 3)

Genes annotated directly: is active in, IBA | located in, ISO (5):
- Ces1a (carboxylesterase 1A)
- Ces1b (carboxylesterase 1B)
- Ces1c (carboxylesterase 1C)
- Ces1e (carboxylesterase 1E)
- Ces1h (carboxylesterase 1H)

GO term: lipid droplet
An intracellular non-membrane-bounded organelle comprising a matrix of coalesced lipids surrounded by a phospholipid monolayer. May include associated proteins.
Identifier: GO:0005811
Synonyms: adiposome; lipid body; lipid particle
Parent terms: is a intracellular membraneless organelle
